microRNA set: STBD1
Species: Homo sapiens
Database: miEAA, miRTarBase mature

microRNAs (1):
hsa-miR-127-5p
